Gene list: erythroidspecific
Species: Homo sapiens
Database: Harmonizome dataset GeneRIF Biological Term Annotations
Set type: biological term
Association: gene-biological term associations from literature-supported statements describing functions of genes
Measurement: association by literature curation

Genes (13):
PKLR, AHSP, ADD2, HBB, GFI1B, ABO, PDXK, HMBS, KAT2B, ALAS2, NFE2, MT2A, FECH
